RARS
Homo sapiens, miEAA, miRTarBase mature

microRNAs (8):
- hsa-miR-100-5p
- hsa-miR-155-5p
- hsa-miR-16-5p
- hsa-miR-324-5p
- hsa-miR-331-3p
- hsa-miR-877-3p
- hsa-miR-92a-3p
- hsa-miR-99a-5p
